Organism: Homo sapiens
Source: CellMarker 2.0
Tissue: Seminal plasma
Condition: normal

Marker genes (4):
- NANOG (Nanog homeobox): experiment (PMID 31243281)
- SOX2 (SRY-box transcription factor 2): experiment (PMID 31243281)
- DPPA3 (developmental pluripotency associated 3): experiment (PMID 31243281)
- POU5F1 (POU class 5 homeobox 1): reported as OCT4; experiment (PMID 31243281)

Cell type: Spermatogonial stem cell , Seminal plasma
Papers: Developmental kinetics and transcriptome dynamics of stem cell specification in the spermatogenic lineage. Nature communications 2019 (PMID 31243281)
